nucleobase-containing compound transmembrane transporter activity
Macaca mulatta, Gene Ontology annotations

Enables the transfer of nucleobases, nucleosides, nucleotides and nucleic acids from one side of a membrane to the other.

Identifier: GO:0015932
Parent terms: is a transmembrane transporter activity
Child terms with annotated genes: nucleoside transmembrane transporter activity (11); nucleotide-sugar transmembrane transporter activity (13); acetyl-CoA transmembrane transporter activity (2); nucleotide transmembrane transporter activity (30); coenzyme A transmembrane transporter activity (2); ABC-type fatty-acyl-CoA transporter activity (1); nucleic acid transmembrane transporter activity (2)
Aspect: molecular function
Evidence codes: IEA electronic annotation

Genes annotated directly: enables, IEA (7):
SLC25A24, SLC25A43, SLC25A42, SLC25A16, SLC25A19, SLC25A41, SLC25A23

Further genes annotated to more specific terms (53):
SLC35D2, SLC35G6, SLC29A1, SLC35E3, HSP90AB1, LOC695041, SIDT2, SLC29A2, SLC28A1, SLC29A4, SLC25A26, LRRC8A, SLC17A9, SLC35B4, SLC28A2, SLC25A36, SLC25A4, PANX1, SLC28A3, SLC25A33, WARS1, SLC25A52, SIDT1, ABCC5, ANKH,
SLC25A5, SLC22A1, ABCC11, SLC35C1, SLC25A31, SLC35A2, SLC25A17, SLC25A53, SLC33A1, SLC25A32, SLC25A25, SLC19A1, SLC35A1, ABCC4, SLC46A2, SLC35D3, SLC22A2, SLC35A3, SLC29A3, SLC35D1, SLC25A51, SLC35B3, LOC719811, SLC35A4, ABCD1,
SLC35B2, SLC35A5, SLC35D4
